chromosomal region
Rattus norvegicus, Gene Ontology annotations

Any subdivision of a chromosome along its length.

Identifier: GO:0098687
Synonyms: chromosome region
Parent terms: is a cellular anatomical structure; part of chromosome
Child terms with annotated genes: chromosome, centromeric region (268); chromosome, telomeric region (142); chromosome, centromeric core domain (41)
Aspect: cellular component
Further genes annotated only to more specific terms: 371
Evidence codes: IEA electronic annotation

Genes annotated directly (3):
- Ezh2 (enhancer of zeste 2 polycomb repressive complex 2 subunit): located in, IEA
- Smc6 (structural maintenance of chromosomes 6): located in, IEA
- Ezh1 (enhancer of zeste 1 polycomb repressive complex 2 subunit): located in, IEA
